guanosine tetraphosphate
Homo sapiens, DSigDB

Evidence: text mining of abstracts

Genes named with it (2):
- ATP8A2 (ATPase phospholipid transporting 8A2): PMID 20199605, 21798983, 20808906, 19700271, 22108865, 23378509
- MTG1 (mitochondrial ribosome associated GTPase 1): PMID 22772751, 21798983, 20483622, 24462007, 20808906, 21552330
